pattern recognition receptor signaling pathway (GO:0002221)
Drosophila melanogaster, FlyEnrichr library GO Biological Process GeneRIF Predicted zscore

Set type: genes predicted for the term from their co-expression with genes already linked to it

Genes (69):
- wnd (wallenda)
- Dad (Daughters against dpp)
- Lip4 (Lipase 4)
- tsl (torso-like)
- Thor (thor)
- dsb (debris buster)
- Gba1b (Glucocerebrosidase 1b)
- DNaseII (Deoxyribonuclease II)
- ltl (larval translucida)
- Desat1 (Desaturase 1)
- GNBP3 (Gram-negative bacteria binding protein 3)
- IP3K2 (Inositol 1,4,5-triphosphate kinase 2)
- fon (fondue)
- Idgf4 (Imaginal disc growth factor 4)
- AkhR (Adipokinetic hormone receptor)
- Lpin (Lipin)
- PKD (Protein Kinase D)
- pyd3 (pyd3)
- Gnmt (Glycine N-methyltransferase)
- fz2 (frizzled 2)
- Adh (Alcohol dehydrogenase)
- Ilp6 (Insulin-like peptide 6)
- Indy (I'm not dead yet)
- CG17919 (uncharacterized protein)
- nec (necrotic)
- Tps1 (Trehalose-6-phosphate synthase 1)
- whd (withered)
- sas (stranded at second)
- daw (dawdle)
- PGRP-SD (Peptidoglycan recognition protein SD)
- fbl (fumble)
- Idh (Isocitrate dehydrogenase)
- Pfas (Phosphoribosylformylglycinamidine synthase)
- Dif (Dorsal-related immunity factor)
- Gbp1 (Growth-blocking peptide 1)
- CrzR (Corazonin receptor)
- Nha2 (Na[+]/H[+] hydrogen antiporter 2)
- vari (varicose)
- v (vermilion)
- Lrt (Leucine-rich tendon-specific protein)
- pug (pugilist)
- D2hgdh (D-2-hydroxyglutaric acid dehydrogenase)
- svp (seven up)
- PGRP-LC (Peptidoglycan recognition protein LC)
- Acsl (Acyl-CoA synthetase long-chain)
- Iris (iris)
- Shmt (Serine hydroxymethyl transferase)
- eas (easily shocked)
- HDAC6 (Histone deacetylase 6)
- Spn42Da (Serpin 42Da)
- if (inflated)
- Gk1 (Glycerol kinase 1)
- Egfr (Epidermal growth factor receptor)
- Lsd-1 (Lipid storage droplet-1)
- ACC (Acetyl-CoA carboxylase)
- Spn42Dd (Serpin 42Dd)
- Esyt2 (Extended synaptotagmin-like protein 2)
- mxt (mextli)
- Idgf2 (Imaginal disc growth factor 2)
- Pkn (Protein kinase N)
- foxo (forkhead box, sub-group O)
- shf (shifted)
- modSP (modular serine protease)
- qsm (quasimodo)
- wit (wishful thinking)
- Ncc69 (sodium chloride cotransporter 69)
- Acer (Angiotensin-converting enzyme-related)
- mino (minotaur)
- SPE (Spatzle-Processing Enzyme)
